Organism: Homo sapiens
Source: ChEA3 tissue library, osteoblast
Content: genes co-expressed with the factor in samples of this tissue

Co-expressed genes (300):
TNPO3, UBN1, POGK, CAMSAP1, SMAD7, ICE1, INO80, SH3BP4, RAPGEF2, KAT14, SYNJ2, ASXL2, ADAM12, RTL6, PDE7A, ABHD2, CHD1, TBC1D14, BAG5, ELFN1, LARP4B, PBRM1, ANKRD17, PDS5A, EPC2,
DDI2, FAM168B, UBE3C, BCLAF1, SMARCAD1, TASOR2, ARHGAP35, KLF12, SETD5, SLK, CTCF, TRIO, SPIN1, EIF4G2, CBLL1, UBE3A, MIOS, ACVR1, ZNRF3, MTDH, CAMSAP2, VSTM4, QSER1, JARID2, AFG3L2,
KAT6A, LMTK2, PURB, KLHL15, RPS6KA3, NUFIP2, ADNP2, ZNF398, MED1, C6orf62, CUL1, RIF1, CANX, ARMCX5, CDK5RAP2, CDK12, ZNF318, TENT2, ZCCHC14, KLF13, NSD1, AHCTF1, IBTK, CHD4, ZFP91,
MAPK1, NR2C2, ZBTB14, SELENOI, NIN, NIPBL, COL6A3, PRDM10, MAPK6, MSL2, ZNF507, RAB10, TMED8, USP7, FIP1L1, KIF1B, CLTC, GAPVD1, UBQLN1, FBXO30, XPO4, DGCR8, MACO1, PANX1, ZNF551,
ATMIN, USP24, SBNO1, USP38, CFAP97, CCNJ, PIK3R4, SLC35B4, SOCS6, STAG1, EP300, BMPR1B, ZXDB, ZNF354C, C9orf72, MED13, NRIP1, AGFG1, FKBP15, DENND5A, LEMD3, PDIK1L, ELOVL4, LRRC58, NOTCH2,
CASD1, EPRS1, FAM120A, SPEN, RBBP6, ASTE1, KLHDC10, ZSCAN25, ZKSCAN2, ZNF644, NPL, ZNF57, ZBTB24, TAOK1, PUM2, SPECC1L, ZNF304, AFF4, RBAK, ZMYM4, PTP4A2, NAA25, TAF2, ZNF41, CARNMT1,
UFL1, HEATR1, JAK1, AHI1, COP1, ARID2, ZNF879, ZNF92, LMBR1, OTUD4, WDR82, UGGT1, TMEM185B, EXOC5, ZMIZ1, AGAP1, MBNL3, MAP3K2, GUF1, STRN, HECTD1, AMOTL1, BTBD7, SRPK2, GTF2A1,
RNF216, CD109, OPA1, HIVEP2, PPP4R3A, RBFOX2, SMG1, RNMT, SHISAL1, ZBTB41, FECH, CMTR2, LINS1, RPS6KC1, ASH1L, DICER1, SETD2, CCDC47, RBM12B, TRAPPC10, TRAPPC8, ECPAS, AP1G1, PTBP3, ZNF236,
PITRM1, ZBTB39, GALNT4, GCC1, PHF20L1, SERTAD2, ZBTB21, PDZD8, POFUT1, BRD10, NAA50, SPOPL, UBE4A, ANKRD13C, CXXC5, PYGO1, UGDH, SIRT1, TOMM70, SP1, THRAP3, PCGF3, PCDHGC3, MFHAS1, CCNY,
IQGAP1, SEMA4C, FOXJ2, ZC2HC1A, LRRC4, KCTD3, PNMA1, AMMECR1, ZNF518A, HIPK1, MAGI3, ARRDC3, PABPC5, ZNF146, SIK3, TOP2B, SP3, DCAF1, CDYL2, C2orf69, FAM193A, GTF3C4, SRXN1, REPS1, PIKFYVE,
ZXDA, ZNF214, AZIN1, HYCC1, VANGL1, SLC41A1, ANKRD18EP, CNOT6L, TTC4, ARHGAP32, BNIP2, ATG2B, ZNF800, CNNM4, PAXIP1, ZMYND11, ZNF558, PXK, TSC22D1, ZNF132, ZXDC, ZDHHC5, AC006978.6, CUL5, TIAM1,
UTP25, MAP1A, CAMK2D, SMCHD1, MYO9A, PHIP, LARP1B, FBXO28, SLC39A6, RLIM, ZFYVE9, SETX, ATXN7, TNPO1, ADGRA3, ZNF148, ALMS1, DRGX, ASB7, NR1D2, LARP1, SEPTIN9, SNX9, GPAT4, UTP20

Transcription factor: PRDM4 (PR/SET domain 4)
